Organism: Homo sapiens
Source: ChEA3 tissue library, upper GI
Content: genes co-expressed with the factor in samples of this tissue

Co-expressed genes (300):
RPL30P4 RP3-399J4.2 PHF24 UBA52P8 IGFN1 RP11-256K7.1 RPS27P27 AL132640.1 AC136612.1 RP11-756P10.3 RPL7P50 RPL30P12 FDPSP8 RPL23AP19 OR7E29P RP11-393I2.2 PRL CLEC12A EEF1B2P7 FBXL9P RP11-328J14.2 BRS3 SDCBPP2 C3P1 RP11-482L11.1
RP11-545E8.1 AC073551.1 XKR7 OR7E46P RP11-151H2.3 TNNI3K CYB561D2 KIF28P PRDM14 PCDHGA8 GID4 EDEM2 CENPO RPL7P10 GAPDHP68 BACE1 BRAFP1 CCNE2 BTF3P4 CTD-2514C3.1 WDR5 RPL11P5 RPSAP54 DCAF4L2 NANP
TMEM69 IRF5P1 OR7E12P FLVCR2 HESX1 TRIM68 RP5-966M1.6 RPL21P1 GRIK5 KCNK15 CTB-47B11.1 RPL30P5 OR10A5 HMGB1P9 CYCSP52 RP11-613M10.8 RP11-731J8.1 KIAA1755 RP11-81A1.3 PRKCE ALPL THAP11 RFC5 VPS26BP1 SP5
TAF7L FAM209B FKTN CLCN7 NCAN AC104634.3 PSTPIP2 TMEM210 HPCAL4 TICAM2 RPS4XP17 PRRT3 EEFSEC SP2 PRRX1 RPL39P28 RP11-3B12.4 RPL6P7 ULK4P3 ANKEF1 SNTB1 HENMT1 ZFYVE28 ASLP1 FOXC1
STMN3 NAP1L3 SLC10A5 NEMP1 ADAM11 RPS18P6 BIRC2 BORCS8-MEF2B FHOD3 VEZF1P1 CLDN14 CKS1B ATPSCKMT ZBED3 ZNF627 PTPN9 SUPT20HL1 ITGA10 BMP1 GPR55 GRPEL1 CTC-398G3.2 CDH15 ZNF30 CLRN1
TAF13 RPL29P11 CD81 SARS2 DIRAS1 SFRP2 FAM161B RNF121 TMEM60 NEXMIF ZFP2 GHR NPM1P6 LRRN4CL FTLP6 NAB1 RLF MTX3 ZNF878 RRP7A CNOT2 CYP8B1 PCTP NTRK3 PRELID1P1
RAN UTP14A RP11-400K9.1 TLR3 ZIC1 MIP ARHGAP11B EDC3 LL0XNC01-131B10.2 PCDHGB4 ANKRD20A19P KDM5C B4GALNT4 AC005154.7 POLR3F CCNC SART1 ELF1 ZNF143 PTPRT RP11-58A11.2 ARHGAP42P4 PIGV L3HYPDH UBE2Q2
KLC2 RNF215 PTGS2 IQCF3 RPL34P6 RBM46 RPS4XP2 KIF14 FANCE OCIAD1 ADORA2B CORIN MUSTN1 SFSWAP CASKIN1 LRRC73 PPFIA3 CRBN VASH2 SUGP2 RPL15P3 CCNT1 MANEA RP3-509L4.3 AGK
AMY2A STK33 PGP SYT9 UGT1A10 MACO1 RUNX1 RIOX2 DASS-23B5.1 PCDHB11 CLEC4C CNOT6 NPIPA7 IGHVII-28-2 HEXB RP11-151F5.2 AFAP1L2 KAZALD1 RP11-208P4.1 ZNF630 PPIP5K2 IRAK4 OLA1P2 PGAP2 EXO1
CDH13 FAM9C CCDC102A EMC1 TCTN3 GALNT5 NACAP8 RBFOX2 CCNJ SFXN4 ANKRD30B RRN3P2 MRGBP TMED7-TICAM2 LDLRAD3 DPYD RIPPLY3 POM121L1P TBC1D27P GTF2IP20 PTBP1 SEMA4G GJB4 PPP1R26P1 RP11-347J14.4
RPL21P4 IL1RAPL1 OXA1L ODAPH ACTG1P17 PARP9 PNPLA5 ANKRD2 RPL3P1 RITA1 PRELID3B PRKCZ AC005480.1 CCDC15 GPN1 CYP2J2 CCDC8 TMT1B SEPTIN12 ZNF813 CH17-296N19.1 SCOC PFDN4 AC008155.1 GCSHP5
ACY1 NRP1 SUSD5 SOCS1 RP11-290L7.5 EML5 MXRA8 BMP8A USP1 FASTKD1 SRPX SHD RPL21P120 ITFG2 CCDC12 ADGRB2 HAPLN1 ZNF503 AGTPBP1 DUSP14 KRT10-AS1 INPPL1 MOB1B HTRA4 TMEM209

Transcription factor: FOXL1 (forkhead box L1)
